miR-183-5p.2
Homo sapiens, TargetScan Human 7.2

Method: predicted from conserved seed matches in 3' UTRs; 8mer sites are usually the strongest, then 7mer-m8 and 7mer-A1

Predicted targets whose best site is 7mer-a1 (285):
LCP1, CSRNP1, ATG9A, MTDH, LIPG, AZIN1, AK3, AJAP1, RBM20, TRPM3, TNIK, NUDT3, MCMBP, EIF5, PURA, GID4, MAGI3, FRMD5, STK35, FOXQ1, EPB41L4B, MT2A, MTOR, SH3BP5, SH3KBP1,
SEC14L2, PLPBP, TMEM163, SPPL2A, SERINC5, FRMPD4, ADGRB3, OVOL1, LDB2, KCTD16, BRPF3, ZIC3, CHIC1, GPM6A, BRWD1, SLAIN2, MTF1, CDK5R2, CYGB, ZHX1, LRP6, E2F5, PRRT3, TNS3, PCDH17,
SLC25A42, RAB23, OGDH, RALGPS1, ERLIN1, NECTIN1, CYRIB, PTP4A1, SLC16A9, CHST1, SLC6A9, CNNM3, SLC1A1, HOOK3, NPAS3, ARPP19, SGMS2, CLCN5, ST7, TMEM170B, CDYL2, EEF1E1, COA4, RPS6KA6, LDLRAD4,
CACNA1C, AGO4, STK17B, ALDH6A1, MAST3, XIAP, MFHAS1, C1GALT1, MT1E, GNA11, ANKRD52, BSDC1, HCN4, WIPI2, PAPPA, ARHGEF12, LRRC4, INSIG2, SLC9A2, SLC16A7, STC2, CMTM7, PTGER3, YIPF4, CEP170B,
DEXI, TRIM71, PHACTR4, FHL1, FADS3, ERC2, GATA6, BRWD3, SLC35E4, CSNK1D, ANKIB1, FN1, PLOD2, CABLES1, PRRX1, CCDC88C, COL13A1, RIMS4, SHC1, LNX2, OGT, MAP3K3, CUL4A, SLC10A7, PLAGL1,
CHST10, SCYL3, RNF183, EIF4EBP2, DDAH1, MBLAC2, SNX29, SV2C, SESN3, ARHGAP24, MT1G, FOXP2, ASPNAT, UCK2, RNF152, FAM216A, MTMR12, NPTX2, NIPBL, HSPA2, RAPGEF4, RPL36A-HNRNPH2, BCR, ZFHX4, RAP2B,
DNAAF9, FOXO4, TSC22D3, KIF5B, ONECUT3, ANKRD27, TPRG1, PHIP, CASP2, AP4E1, KAT7, LRCH2, KLHL38, CPEB1, EXT1, TACC1, ARID5B, PDE8B, PRIMA1, MTMR3, KCNN3, GDNF, EOMES, TLN1, PCLO,
BICRAL, UMAD1, IGF2BP1, RBM48, RDH10, SEMA6A, OXSR1, AIFM3, SLC24A4, ALK, JPT2, VAT1, ELMO2, GPRC5A, SLC16A13, MACO1, DHCR24, HDAC7, STMN2, MTSS1, NEXMIF, RAP1GAP2, PRDM16, GAP43, SPAST,
CRKL, GNE, INTU, GALNT2, PPM1L, TMEM198, PRKCE, BHLHE22, ZDHHC17, TBL1X, ASH1L, SNX16, PHF20L1, PPP1R9B, MYRIP, CDK13, CDH7, UPRT, SAMD12, RASSF8, VAMP3, GFRA1, EVI5L, STARD7, ABCA2,
CD164, TSKU, TLL1, STMND1, CBX5, FBXO41, ZFAND5, APPL1, CCDC50, SS18, GPRIN3, NANOS1, NHLH2, SNX30, ZIC2, FAF2, MAP2K1, GRM5, CACNB1, SPEN, CCNG2, JAZF1, MT1H, BICD2, CTNND1,
FOXK2, GCNT1, KPNB1, TBC1D4, DDHD1, FBXW11, MT1A, CAPNS1, RAB3C, NETO2, GRHL2, NDNF, EPB41L3, GRM7, CTSB, MED1, PDLIM7, RUNDC3B, RALB, PPP1R12C, SEC62, SLC7A8, AP2B1, TMX1, WDR82,
PAK1, CDH20, ATP2B4, BASP1, LMTK3, TRIB3, SPSB1, TTYH3, INPP5A, GNAI3

Predicted targets whose best site is 7mer-m8 (273):
EPHA7, KBTBD6, SIDT2, LSM11, WASF3, F11R, SLC9A7, MDN1, NEUROD2, ADK, GMPPB, RRAGC, PPM1E, CHMP7, ORAI1, PTCHD1, PLEKHM3, TENT5C, ADGRL1, MAP2, TOX4, EI24, FAM171A1, WNK2, MMAB,
PNRC2, ACTR1A, PAG1, ZDHHC2, MAPK1, SLITRK1, SMARCA2, ZZZ3, SPG21, CD83, RABGAP1L, TGFBR1, SEMA6D, PPP1R16B, COBL, PAX7, RNF138, SLC6A17, KCNK10, NABP1, DCHS1, ARHGAP26, NUDT4, RAD51, OSBPL8,
FLNB, SLC22A23, PAFAH1B1, BTG1, ZBTB34, BMP2K, RAP1A, SMPD3, PLAG1, APPBP2, SLC2A13, LMO7DN, ZBTB16, LMO4, UBXN11, HR, TNNI1, RYBP, AMMECR1L, ESRRA, KLHL15, ZNRF2, ACO1, CADM2, CLK3,
PRRT4, BZW1, AGO2, ECPAS, SIN3A, ATP13A3, WHRN, CHD2, CAMK2D, TMEM129, PAM, APTX, PDK2, BEND3, ADGRL2, TRAF4, PTPRD, ANKRD26, TMSB4X, LMO3, MBNL1, KAZALD1, HSPA13, GABPB2, ARHGEF37,
PRKCI, PDCD4, KLHL28, GJD2, CDC27, CUL2, ZEB2, SLC25A36, ST6GALNAC3, RNF168, MFSD6, RALGDS, HECTD2, IGSF11, CDH4, CYB561D1, CRIPT, WDR37, PSEN2, PEX6, ZCCHC4, USP47, TMED7, FGD1, ZNF394,
THY1, CSTF2, DGKI, PHF21A, FNDC3A, LSAMP, PIK3R1, ERBIN, ARHGAP19-SLIT1, AAK1, ZDHHC18, TPP2, BBX, ZDHHC9, CACNA1E, PRSS12, TMEM43, CRTC2, AGAP2-AS1, ARF1, TOGARAM1, GPR3, BCL2L11, TMOD1, MEOX2,
ARF3, ACTR3, TENT4A, SZRD1, P2RY1, PKP4, HECTD3, GRINA, PREPL, ANKRD28, PPP1R9A, NFIB, KDM2B, BRCA1, PRR14L, FOXP1, NOL4L-DT, TMEM245, TM9SF4, SYVN1, WAPL, MAP3K4, ZNF664, SUCO, ZNF770,
GALNT4, RAP1B, DUSP10, TCF7L2, RFX3, DLG2, TERF2, STK38L, SCN5A, PIGA, NECAB3, SLC25A15, SMIM8, FOXJ3, SOCS6, POMGNT1, POC1B-GALNT4, ADCY9, PLCB4, ZFYVE26, ZNF207, LRRC8A, PCGF5, PHLDA3, GPAM,
SEL1L, ABTB3, GNG12, RBMS1, DDIT4, RASSF2, ZFP3, UBE2B, ZDHHC6, HMGB1, FOXN2, MCRIP2, ADCY6, SATB1, TPM3, ROBO1, ESR1, AGFG2, PCYOX1, MGAT2, NMNAT3, ETV3, RALY, DIP2A, ST8SIA4,
DAG1, ZNF445, BAZ1B, FIBCD1, SAMD4A, SPINT1, SLC5A3, PRPSAP1, RNF19A, AP3M2, ZNF827, MAPK8IP1, RAB11FIP4, OTOG, LHFPL2, IRS1, COL25A1, KCNJ14, GATAD2B, GSPT1, IFT88, MTMR6, SLC8A2, TACO1, CHD5,
FAM133A, PLA2G15, TSHZ2, CALN1, ANGEL2, THAP6, ABRAXAS2, DCUN1D3, MEF2C, PLTP, ZEB1, UBXN10, SH3BGRL2, EEF2, HRK, SNX13, ST3GAL6, REPS2, PLAGL2, ATP2C1, SACS, ZIC4, RHOA

Predicted targets whose best site is 8mer (247):
RHOB, SLC35A1, SOX6, SLC10A3, TPT1, SLC22A5, ATXN1, IRF6, KCNC2, PAK3, ADAM23, GJA5, SHOX2, DEPTOR, NTN4, PAX5, ZFP36L1, MID1, MECOM, LAMP2, DSE, CLVS2, HS3ST4, TFDP2, PRKAR1A,
SLC18A3, HBEGF, ERO1A, PIK3C2A, ZC3H12C, FYN, AHR, BDH1, DDIT3, FARP1, NAV3, TBX15, CPEB4, RNF217, AVIL, STK17A, SAR1B, SPRY3, TPM2, SALL4, SLC7A2, SLC35A3, RAB35, PPP3R1, MORF4L1,
DERL2, DCAF10, NDST1, XKR4, CREB3L2, UBE2G1, DUSP18, CACNA2D2, TTPAL, FOXO1, WDFY4, JMJD1C, LUZP1, SPECC1, LRRC7, NIPA1, UNC13C, CDC42BPG, GGA2, RIMKLA, AP5M1, SOX5, VCPIP1, SLC39A1, RICTOR,
CACNB4, ACVR2B, RYK, MRPL48, ZSCAN25, CRP, PPM1F, PTPN9, PAQR8, COQ8A, MAP2K3, GPR135, COXFA4L2, TPM1, ABI2, SLC26A9, ZNF449, CNOT6L, NAA50, GAD2, CAMK2N1, B4GALNT1, EDEM1, BTBD3, RHPN2,
GPRC5C, SEZ6L, SDC2, PET117, LYPLA2, MRAS, PMEPA1, NACC1, SEPTIN11, IPO9, SLC35E2B, PRKG1, CNNM2, GRIA1, ZNF609, EBF3, FTCDNL1, EPHA3, TMEM164, TRIM56, ARPC5L, RAB30, CPLX3, PLSCR3, KLHL7,
RITA1, ATXN3, MITF, OIP5, CPNE3, HOMER1, ARL4D, SACK1F, GRIN2B, PIK3CA, PARD3B, TCF4, HOXA5, TBR1, HBP1, SLC46A1, KRAS, ACVR2A, SLIT3, DENND2C, TBC1D22B, ABAT, RNF169, IST1, SH3PXD2B,
SHROOM4, MORF4L2, TRAM2, NEK7, ACY1, GPM6B, RGS2, FEM1B, MAB21L2, VAT1L, MAPK1IP1L, NLGN2, TERF1, CDC42BPB, SLC29A3, L3MBTL4, FAM117B, ZCCHC3, ARFGEF3, TUT4, DPY19L3, GPR12, POU3F2, SYPL2, TIMM44,
ZNF585A, CBX6, LOXL4, INTS8, B3GALT2, RSF1, ZHX2, STRBP, MAP4K4, ADGRA2, GRID1, ZNF704, TTC28, GPHN, CELSR2, KLHL32, NOVA1, EZR, SLC12A6, TMEM178B, GINM1, PLPPR2, CNTNAP2, CELF2, ASPN,
MSN, ITPR2, ABCA1, RNF24, FLJ20373, PNPLA1, EPC2, ATPAF1, DLGAP2, ZNF322, SPIN1, ABHD14A-ACY1, GRID2, PLPPR4, SORT1, NOVA2, CHMP4A, TRDN, BRINP2, ERG, ATG16L1, SLC38A4, ENSG00000241489, FBXO32, FRS2,
LRRC40, ZBTB41, PPP4R3A, PEX5L, GJC1, TMBIM6, REV1, VSIG10, KLHL8, CTDSP1, GNA13, BACH2, LRIG1, TMEM248, NUS1, PSME4, GAN, TBX1, NFASC, TTN, SLC26A4, CELSR1
